Organism: Homo sapiens
Source: Enrichr library Rummagene signatures
Set type: gene sets mined from supplementary tables of open-access papers
Resource: https://rummagene.com/

Labelled up (21):
- C1QTNF3 (C1q and TNF related 3)
- CMKLR2 (chemerin chemokine-like receptor 2)
- COL10A1 (collagen type X alpha 1 chain)
- COL14A1 (collagen type XIV alpha 1 chain)
- CXCL1 (C-X-C motif chemokine ligand 1)
- CXCL2 (C-X-C motif chemokine ligand 2)
- CXCL3 (C-X-C motif chemokine ligand 3)
- CXCL5 (C-X-C motif chemokine ligand 5)
- CXCL6 (C-X-C motif chemokine ligand 6)
- FABP3 (fatty acid binding protein 3)
- FOXQ1 (forkhead box Q1)
- INHBE (inhibin subunit beta E)
- MBP (myelin basic protein)
- MEST (mesoderm specific transcript)
- MOB3B (MOB kinase activator 3B)
- OGN (osteoglycin)
- SCRG1 (stimulator of chondrogenesis 1)
- SFRP2 (secreted frizzled related protein 2)
- TGM2 (transglutaminase 2)
- THBS4 (thrombospondin 4)
- TPD52L1 (TPD52 like 1)

Gene list: PMC4686057-pone.0145107.s002.docx-0-B Top-ten Down- And Up-Regulated Genes In The Comparison PAA-CAA C Top-ten Of Down- And Up-Regulated Genes In The Comparison CAA-C
Study: PMC4686057
